# 3-methylglutaconic aciduria type 8

Organism: Homo sapiens
Source: Orphanet rare diseases and associated genes

A rare organic aciduria characterized by neonatal onset of hypotonia, recurrent apneic episodes, lack of psychomotor development, feeding difficulties, extrapyramidal signs, and seizures. Other reported features include microcephaly, sensorineural deafness, bradycardia, and neutropenia. Laboratory studies show increased serum lactate and urinary excretion of 3-methylglutaconic acid. Brain imaging may reveal progressive cerebral atrophy. The disease is lethal in infancy.

Associated genes (1):
- HTRA2 (HtrA serine peptidase 2): disease-causing germline mutation(s), PMID:27208207 PMID:27696117

Identifier: ORPHA:505208
Parent terms: is a 3-methylglutaconic aciduria; is a Neurometabolic disease; is a Rare syndromic intellectual disability without multiple congenital anomalies/dysmorphic syndrome
